Vitamin A Deficiency
Homo sapiens, Harmonizome dataset HuGE Navigator Gene-Phenotype Associations

Set type: phenotype
Association: gene-phenotype associations by automated GWAS curation
Measurement: genetic association by text-mining

Genes (8):
ALDH1A2, CYP26A1, CYP26B1, IFNL3, IL10, RET, TLR4, TNF
